Kinase: MAPK13 (mitogen-activated protein kinase 13)
Species: Homo sapiens
Database: PTMsigDB
Category: kinase substrate sites from in vitro kinase-to-phosphosite screens

Substrates and sites (287):
- ABCF1: S22
- ACIN1: T254
- ADAR: T308
- ADD1: S353
- AFAP1: S265
- AFTPH: S151
- AHCYL2: S107
- AHNAK: S41; S93; T4430; T4100; T3716; T4564
- AIP: S159
- AKAP12: S378; S464; S178; S181
- ANKRD17: S1793; S1794
- ANXA1: S170; S34; S37
- ARAF: S186; T181
- ARHGAP5: S968
- ARHGDIA: T160
- ARHGEF5: S445; S450
- ARID1A: S363
- ATF2: T69; T71
- ATF6: S94; S104
- ATF7: S121; T51; T53
- ATIC: S268
- ATXN2L: S594; S111; S559
- BAG3: S289; T285
- BAG6: S1147
- BASP1: T36
- BBLN: S82
- BLVRB: S82
- BOLA1: S81; S45
- BSDC1 (BSD domain containing 1): S140
- CALU: T65
- CAMSAP2: S646
- CAPZB: S207
- CBR1: S56
- CCDC124: S207
- CCDC86: S80; S113
- CDC123: S299
- CDK13: S317; S325
- CELF1 (CUGBP Elav-like family member 1): S161
- CEP170: S1529; T1533
- CHORDC1: S110
- CKB: T35
- CLNS1A: T223
- CLTA: S124
- CNOT12 (CCR4-NOT transcription complex subunit 12): S712; S1385; S504; S1297; S601; T501
- COLGALT1: S616
- COPB2 (coat protein complex I subunit beta 2): T799
- CTNNA1: S641
- CTPS1: S210
- CTSB: S216
- DBN1: T346
- DBNL: S275
- DCAF6: S336
- DCP1A: S485
- DCTN2: T198
- DCTPP1: S85
- DDX20 (DEAD-box helicase 20): S703
- DDX39B: T187
- DIDO1: T1469
- DNPH1: S169
- DPP7: S213
- DUS3L: T273
- DYNC1I2: T107
- DYNC1LI1: S207; S516; T513; T518
- DYNC1LI2: S117
- EDC4: S844
- EEF1B2: S8
- EEF1D: S70; S71
- EIF2B4: T85
- EIF3D: S259
- EIF3J (eukaryotic translation initiation factor 3 subunit J): T60
- EML4: S146
- ENO1: S263
- EPRS1: S886; S688
- ERBIN: S660
- ERCC5: S384
- FAM120A: T945
- FARP1: S510; S514
- FASN (fatty acid synthase): T2204
- FKBP5: S13
- FLNA: S1459; S1533; S2311; S2319; S481; S1338; S1343; S1630; S1938
- FLNB: S1336
- FOXJ3: S189
- FOXK1: T436
- FSCN1: S127
- G3BP1: S231
- GAGE12F: T40
- GANAB: S58
- GAPDH: S148; T154
- GATAD2A: S100; S114
- GATAD2B: S122; S135; T120
- GFER (growth factor, augmenter of liver regeneration): S59
- GIT1: S362
- GLCCI1: T350
- GLUD2: T410
- GPHN: S188; S194
- GPRIN1: S100
- GYS1 (glycogen synthase 1): S581
- HIBADH: S88
- HNRNPD: S190; T193
- HNRNPK: S260
- HSF1: T367
- HSP90B1: S552
- HSPA4: S780; T778; T538
- HSPD1: S225
- IGF2BP2 (insulin like growth factor 2 mRNA binding protein 2): S99
- JPT2: S97
- KDM3B: S778
- KHSRP (KH-type splicing regulatory protein): S181
- KIF1B: T601
- KLC2: S368
- KLC4: S383
- KLHDC4: S62; S393
- KPNA2 (karyopherin subunit alpha 2): S62
- KPNB1: S12
- KTI12: S184
- LARP1: S444; T449; T692
- LIMA1: S188
- LIMCH1: S58; T56
- LIMD1: S421; S424
- LMO7: S345
- LYSMD2: S115
- MACF1: S2349
- MAP2K6: S26
- MAP4: S14; T585; T521
- MAPK13: S350; T180; T265
- MAPK1IP1L: S15
- MAPRE1: S9
- MARCKS: S26; S27; S101
- MARCKSL1 (MARCKS like 1): T122
- MCM3 (minichromosome maintenance complex component 3): T722
- MDC1: S793
- MDH1: S243
- MED1: S1479
- MKI67 (marker of proliferation Ki-67): S2105; S308; T1261
- MSH6: S292
- MSN: T469
- MTA2: S435
- MTDH: S146; T143
- MTRR: S171
- MTUS1: S1210; S1214
- MYBBP1A: S11
- MYO9B: S717; S1290
- NAP1L1: T62
- NAP1L4: T51
- NASP: T326
- NAV1: S1000; T1006
- NCAPD2 (non-SMC condensin I complex subunit D2): T1339
- NCAPH: S81; T49
- NCOR1: S158
- NCOR2: S2048
- NDRG3: S272
- NEK9: S29; S868
- NFIC: S290; S304; S310
- NHERF1: S280
- NIBAN2: S628; S633
- NIFK: T234; T238
- NOL3: T149
- NOP14: S96
- NOP2: S728; T780; T723; T772
- NQO1: S82
- NSUN2: S716
- NUP107 (nucleoporin 107): S11
- NUP153: S209
- NUP50: S221
- NUP93: S430
- O15320-8: S437; S442
- OGFR: S378
- OTUD4: S940
- OXCT1: S170
- PABIR1: S143; S147
- PACSIN3: S341; S344; S319
- PAFAH1B1: S109
- PAFAH1B3: T12
- PALLD: S484
- PALM2AKAP2: S383
- PCBP1: S189; S190
- PDCD5: S51
- PDIA6: S245
- PDLIM1: S90
- PFKM: S636
- PGM2L1 (phosphoglucomutase 2 like 1): S175
- PHF3 (PHD finger protein 3): S1614
- PKN2: T121; T124
- PLEKHA5: S915; S919
- POLR1C: S258
- PPA1: S248; S250; T245
- PPFIBP1: S846
- PPIA (peptidylprolyl isomerase A): S51
- PPP1R13L: S567; T123
- PPP1R35: S45; S47; S52
- PRKCSH: S439
- PSMA5: S56
- PSMC3: S376
- PSMC5: T101
- PSMD12: S315
- PSMD2: S16
- PSMF1: S152; S153
- PUM2: S26
- PWP1: S57
- PYM1: S6
- Q9H3K6: T76
- RAMAC: S36
- RANBP10: S309; S311
- RANBP2: T1761; T1144
- RAVER1: S14
- RBBP4: S355; T144
- RBMX: S195
- RCN1: T76
- RIF1 (replication timing regulatory factor 1): S2161
- RPL12: S165
- RPLP2: S79; S17
- RPRD2: S928
- RPS20 (ribosomal protein S20): T9
- RPS27 (ribosomal protein S27): S11
- RPSA: S75
- RRM1: S559
- RTN3: S134
- SACK1A: S357
- SCRIB: S1437; S1448; S504
- SDE2: S183
- SEC16A: S1905
- SEC24C: S328
- SEPHS1: T316
- SF1: S80; T8
- SF3B1: T223; T227
- SFN: S216
- SHTN1: S532; S494; T537
- SKIC2: S245
- SMC4: S22
- SNAP23: S110
- SNRPC: S19
- SNTB1: S87
- SNW1: S224; S234
- SORBS3: S188
- SPAG7: S158
- SPEN: S1278
- SRRM2: S1404; S1318; S1320; S1329; S857; S876; S2272; T1413; T866
- SRRT: S456
- SRSF9 (serine and arginine rich splicing factor 9): S211; S216
- STAT5B: S127
- STIM1: T626
- STMN1: S25
- SUGP1: S409; S411
- TACC1: S276
- TACC2: S395; S399
- TAF7: S200
- TBC1D10B: S132
- TBC1D15: T672
- TBC1D5: S539
- TCF12: S79
- TCOF1: S777
- TKT: S3
- TLE4: S239
- TLN1: S729
- TNPO1: S331; S103
- TP53BP1: S552
- TPI1: S80; T176; T178
- TRAFD1 (TRAF-type zinc finger domain containing 1): S326; S480
- TRAP1: S515
- TRIM25: S100
- TRIM28: S752; S757
- TRIP10 (thyroid hormone receptor interactor 10): T302
- TRUB1: S11
- TSC22D3: S42
- TSSC4: S79; S82
- TWF1: S143
- UBAP2: S432
- UBAP2L: S463
- UBR4: S178; S181
- UBR5: S110
- USP16: S242
- USP19 (ubiquitin specific peptidase 19): S215
- VARS1: S301
- VASP: T335
- VGLL4: S118; T122
- VIRMA: S1578
- VPS13D: S1042
- WAPL: S221; S226
- WBP11: S237
- WDR44: S96; S50
- WDR77: S176
- WNK1: S1014
- YAP1: S251; T119
- YTHDF2: S39
- ZBTB7A: S549
- ZC3HC1: S344; S359; S370; T387
- ZNF609: S804
